Kinase: TTK (TTK protein kinase)
Organism: Homo sapiens
Source: PTMsigDB
Category: kinase substrate sites curated by PhosphoSitePlus

Substrates and sites (15):
- NCAPH2 (non-SMC condensin II complex subunit H2): S492
- TTK (TTK protein kinase): S742; T288; T33; S321; T12; T371; T849; T795; T686; S821; T676; S847; S7; S362; T805; S80; S824; T564; S37; T806; T675; S363; S845; T360; S582; S436; Y811; S15; S677
- CDCA8 (cell division cycle associated 8): T230; T94; T169; T88; S238
- SLC4A4 (solute carrier family 4 member 4): S12
- ABL1 (ABL proto-oncogene 1, non-receptor tyrosine kinase): T735
- BUB1B (BUB1 mitotic checkpoint serine/threonine kinase B): S670; S1043; S435; S543
- RMI2 (RecQ mediated genome instability 2): S112
- HSPA9 (heat shock protein family A (Hsp70) member 9): T62; S65
- HSP90AA1 (heat shock protein 90 alpha family class A member 1): T115
- BLM (BLM RecQ like helicase): S1296; S1290; S144
- MAD1L1 (mitotic arrest deficient 1 like 1): S22; S610; S62; T8; S598; T716; T323; T624
- MAP4 (microtubule associated protein 4): S928; T927
- USP16 (ubiquitin specific peptidase 16): S415; T554; S552
- CHEK2 (checkpoint kinase 2): T68
- ARHGEF17 (Rho guanine nucleotide exchange factor 17): T1007; T944; T751
